Organism: Homo sapiens
Source: Harmonizome dataset HPO Gene-Disease Associations
Set type: phenotype
Association: gene-phenotype associations by mapping disease genes to disease phenotypes
Measurement: association by data aggregation

Genes (37):
- HLA-DRB1 (major histocompatibility complex, class II, DR beta 1)
- AKT1 (AKT serine/threonine kinase 1)
- GATA2 (GATA binding protein 2)
- RIT1 (Ras like without CAAX 1)
- BCL6 (BCL6 transcription repressor)
- NAGA (alpha-N-acetylgalactosaminidase)
- SHANK3 (SH3 and multiple ankyrin repeat domains 3)
- ABCC9 (ATP binding cassette subfamily C member 9)
- A2ML1 (alpha-2-macroglobulin like 1)
- SOX18 (SRY-box transcription factor 18)
- KAT6B (lysine acetyltransferase 6B)
- SOS1 (SOS Ras/Rac guanine nucleotide exchange factor 1)
- ANTXR2 (ANTXR cell adhesion molecule 2)
- KIF11 (kinesin family member 11)
- BRAF (B-Raf proto-oncogene, serine/threonine kinase)
- ALG8 (ALG8 alpha-1,3-glucosyltransferase)
- IKBKG (inhibitor of nuclear factor kappa B kinase regulatory subunit gamma)
- FLT4 (fms related receptor tyrosine kinase 4)
- PTEN (phosphatase and tensin homolog)
- GUSB (glucuronidase beta)
- TSC1 (TSC complex subunit 1)
- CCBE1 (collagen and calcium binding EGF domains 1)
- PTPN11 (protein tyrosine phosphatase non-receptor type 11)
- SLC35D1 (solute carrier family 35 member D1)
- MAP2K2 (mitogen-activated protein kinase kinase 2)
- FOXC2 (forkhead box C2)
- GLA (galactosidase alpha)
- TSC2 (TSC complex subunit 2)
- RAF1 (Raf-1 proto-oncogene, serine/threonine kinase)
- KRAS (KRas proto-oncogene, GTPase)
- LBR (lamin B receptor)
- MAP2K1 (mitogen-activated protein kinase kinase 1)
- HDAC8 (histone deacetylase 8)
- FAT4 (FAT atypical cadherin 4)
- NRAS (NRAS proto-oncogene, GTPase)
- BCL2 (BCL2 apoptosis regulator)
- MPI (mannose phosphate isomerase)

Gene set: lymphedema
Link: http://compbio.charite.de/hpoweb/showterm?id=HP:0001004
